hek293
Homo sapiens, Harmonizome dataset HPA Cell Line Gene Expression Profiles

Established from a human primary embryonal kidney transformed by adenovirus type 5. (BRENDA Tissue and Enzyme Source Ontology, BTO_0000007)

Set type: cell line
Association: gene-cell line associations by differential expression of gene across cell lines
Measurement: gene expression by RNA-seq

High expression (1479):
TRAPPC2B, TRIM28, MRPL23, ZNF324, ZSCAN22, UBE2M, ZNF580, SPRTN, PPP2R1A, CNOT3, ZNF444, ZNF446, RPS5, LENG8, HSPBP1, ZNF324B, ZNF749, U2AF2, ZNF581, MCAT, PRPF31, DEAF1, ZNF547, DPH1, ZNF787,
ZNF524, NOL12, ZBTB45, POLD1, SPEN, FMC1, ZNF274, GATD1, PPP1R12C, CC2D1A, TSEN34, SGSM3, DDTL, ZNF304, EMC6, RPL28, EPN1, ZNF579, C19orf48P, H4C3, PEF1, GTPBP3, HSPA1A, C1orf35, C15orf40,
LENG1, ZNF837, HSPA1B, SNRNP70, PTRHD1, FKBP6, SRCAP, PIGL, KBTBD6, DRG2, C1QBP, CCDC106, CHMP2A, NDUFB10, ZNF71, NDUFA3, FOXD4L4, CTU1, UBE2S, ITGAE, TAB1, PIN4, TMEM161A, GPS1, TRMU,
MRI1, NAT14, ZNF584, KDM5C, ZNF8, ISOC2, C19orf73, NDUFAF8, ZNF416, MZF1, ZNF771, DDT, ZNF282, CDC34, ZSCAN5A, BRD2, ZNF419, MYBBP1A, MIF, ZNF331, RPS19BP1, ZNF805, TSPAN3, POLR2F, ISL2,
CSNK1E, TM2D3, COMMD4, ZNF417, AGAP10P, MRM3, SENP3, CHRNA10, TRAPPC3, ZNF17, ZNF784, ZNF414, EIF5A, ZNF865, AGAP9, KHDC4, ADAM11, ZNF773, CSTF3, UNK, C19orf44, SMN2, PLAC1, SELENOI, ZNF530,
BCS1L, TRABD, ZNF628, POMGNT2, PUSL1, ZNF582, ZNF264, CDPF1, RAB4A, GOLGA6L4, PTDSS2, TXLNG, ZNF776, TARS3, ELP5, RPLP2, MLST8, TMEM256, CCDC124, SNRPD2, SCO2, ALKBH3, RPS4X, ZNF134, ZNF544,
RPL36, ATG13, HOXA5, PELP1, STUB1, INTS14, COPS9, BOLA2, P2RX5-TAX1BP3, RAB40B, POLRMT, ZNF587, ZNF132, TIMM13, RANGAP1, C15orf61, TIMM22, MAP2K7, RNF122, FAM229A, UNC45A, MRPL12, FOXD4L5, TMEM80, ZNF598,
KMT5C, UQCR10, COX5A, MED14, HES4, EXOSC10, EIF5AL1, ZNHIT3, NAA10, ZNF703, NT5C3B, ZNF276, ZNF256, EXOC8, ZNF586, POLR3H, THAP3, CDK16, RDH13, SIRT7, RUVBL2, CENPM, AMBRA1, PDF, PSMB3,
TICRR, DHRS7B, UBE3D, SUGP1, HSPA1L, HEY1, NIF3L1, ANKRD54, CIAO1, WNT16, PPP5D1P, NUP88, TEPSIN, ZNF550, ZSCAN5B, ARL17B, SUMO2, MED31, VPS25, KXD1, HOXA6, TSGA10, ZNF543, CLDND2, EIF3L,
RPL26, PDXP, OVGP1, DNAJC7, BCL2L12, COA6, ZNF205, EIF1AX, EWSR1, FOXC1, CBX6, TMEM266, ZNF551, ARL17A, TSSC4, MPST, CA2, PEMT, TRIM73, ZNF497, RBBP7, TBC1D10B, CLHC1, TRMT11, DUS1L,
BOLA2B, NSRP1, RBX1, SAP30L, SPRN, ZNF559-ZNF177, PRPF8, NME3, RPS9, EIF4A1, RPL27A, IFT20, RANGRF, RNASEK, MRPL28, TRAPPC1, COX14, DEF8, CCDC142, EXOSC5, WRAP53, TBCA, KPNA5, TMEM160, NME1-NME2,
SCO1, RPS15, SMC1A, ZNF689, SERGEF, PTOV1, TSPYL1, TMEM86B, MED11, EDRF1, FXR2, ERI3, DHX33, KAT2A, MAZ, ZNF606, SBF1, RNF167, TSHZ1, MTERF4, MRPL55, LRFN1, ERAL1, SYAP1, RAC3,
INPP5K, FBXO3, TEFM, MZT2B, PICK1, COPS3, ALKBH4, DGCR6L, MAU2, ZNF593, C10orf95, XTBD1, COQ8A, C1orf159, SYNJ1, DLX2, MRPS34, H4C4, L3MBTL2, MED9, GID4, FBXL3, MED24, ZNF616, TMEM117,
ZNF211, GPS2, SNU13, GEMIN4, WRAP73, PRMT1, FSAF1, NDUFA13, ADAT3, RPL13, PHKG2, USP9X, GEMIN7, MCRS1, SCLY, CAND2, C19orf18, DMAP1, TUBGCP6, ERCC3, DNPH1, DBF4B, SNRPD3, PSMB6, KLHL15,
RFX1, BORCS6, PIN1, MMAB, CDC37, HYKK, ZCCHC12, NEURL4, C22orf39, ENTREP3, ESS2, PDIA2, YDJC, COASY, ELAC2, CRYGS, PUDP, DHX30, ZNF614, ZNF549, ZNF507, PAF1, AURKB, VPS53, HSPB9,
RPS17, B3GAT2, MAP2K4, TRAPPC5, VN1R1, CTU2, EID2, NUP133, DPM3, FOXD4L6, ATP13A1, PES1, AURKC, RRP8, AKT1S1, SAMM50, FIZ1, FBXL19, COX6A1, RPLP1, ZFX, JTB, RTCB, TOP3B, RPL39,
PRDX4, SNAP47, CLPP, LIN7B, ATXN2, AOC2, SRP68, ZNF503, MIEN1, NDUFS3, KLHL41, CHERP, PIGH, LINC02693, RDM1, APRT, FAM219B, CYB5D2, COPRS, YWHAE, EDC3, GNG13, NLE1, EME2, NUBP2,
C17orf100, IMMP1L, LRRC69, H2AC25, LUC7L3, ZNF813, TRIM50, ARV1, ZNF169, RARB, SCML1, GATC, NICOL1, CSTPP1, TSR3, SCRIB, TSG101, DGCR8, TRIM74, RHOT2, CNIH4, ZNF350, SNRPA1, SLC35G1, SELENOO,
RPL18, ZSCAN20, MRPL20, FUNDC1, TMEM242, TRMT2A, ID2, TMEM177, SUSD5, LSM4, RANBP1, CCDC157, ATP6V1G2-DDX39B, COA3, RPL23A, DXO, TSR1, MZT2A, SDF2L1, TBC1D22A, RPS13, IRF2BP1, RPS15A, POLR2J2, SMIM17,
PEX14, CACNB2, CLN5, RPL38, FNDC8, DNAAF3, NHP2, ZXDA, DGCR6, PRR5-ARHGAP8, STX8, UQCRFS1, PMF1-BGLAP, GNB1L, RNF40, NLRP9, ADAP2, CRTC1, ZNF765, ADAMTS17, ARMC6, MAP3K15, ABT1, TSACC, MRPS11,
MVB12A, MRPL43, ZNF772, MIER2, MAP3K21, LAMTOR4, YAF2, COL2A1, YJEFN3, CNFN, DDX52, MRPL4, NOSIP, TAF7L, TTLL12, GABARAPL2, NDUFA11, PI4KA, NDUFB3, MRPL14, RPP21, TRPV1, PXMP2, ZNF408, ARHGAP44,
ZSCAN5C, XRCC6, C19orf53, POP7, CNNM3, DDX49, UNC119, RASIP1, ZNF649, CYP26A1, PHRF1, ZNF836, AP1B1, SETD6, GARIN5A, UPF1, CCDC13, LY6G5B, PMAIP1, POP4, DCAF15, CUTA, LSM7, ENPEP, AAMP,
ERO1B, AARS2, RAD51C, NME2, HOXD10, IMP3, UBE2L3, GABARAP, ARHGDIG, NT5C, NEFH, USP30, ATP5MK, ZNF470, HROB, COX5B, THAP7, RPL27, MORC2, CFAP36, TFPT, NVL, SYPL2, SQLE, ECI1,
ZFP64, ZNF436-AS1, OVCA2, RPS11, UNG, BCKDK, HMGCS1, CD81, UBA1, PURA, AP1M1, MMS19, FGF22, ZNF329, ACTMAP, STRC, TMOD4, ARMC7, FOXD4L3, GOLGA6L10, NOC4L, DCTPP1, LZTR1, ABHD17A, ATG9A,
PRDM6, P2RY11, ASIC1, CSPG5, MPI, AGBL5, RASL11A, LRRC45, ZMAT5, MRPL46, MADCAM1, TARBP2, MAN2C1, CTDNEP1, WDR81, KATNB1, SAMD11, PTPMT1, PPP4C, MRPL38, SAXO2, TRAPPC2, NTPCR, PPP5C, COMMD9,
TTC38, CNNM2, UQCC6, SLC26A7, ANAPC11, FKBP8, SESN1, DHX40, ALDH1A2, CKB, POP5, CLEC4A, VRK3, KRT222, SLC25A17, SETD1A, CCDC167, ATP5ME, NONO, NAA16, LYSMD4, ZNF142, C19orf81, PPP6R1, DHX34,
UBA52, PIGS, PCGF6, TRAF6, H2AC12, PPAN, H2AC16, SNF8, NUDT5, DCTN2, ZBTB10, UFSP1, MRPL36, MEGF11, CATSPER2, C6orf120, LMF2, CA11, LRIT3, PLIN1, HACD3, METTL16, PPIL2, CFAP119, MAP7D2,
RBM41, BCL7C, RPA1, TAF15, TPH1, EMC10, ZC3H7B, SPIN2B, RUNDC1, KRT10-AS1, YJU2B, CDH12, APIP, CYB5D1, CENPS-CORT, TERF1, RPAIN, MRPL54, LMOD1, CTNS, BRD1, ZNF583, ELOB, ADM5, ZNF587B,
CSNK1D, ZNF764, PLEKHM3, ZNF254, TRIM11, COQ3, IFTAP, ADI1, AURKAIP1, ALX4, TIMM10B, ALYREF, TOB2, PGS1, ZNF576, CDT1, SPATA2L, SLC13A4, PRR22, NKRF, TMEM115, TUBD1, THAP4, DCAKD, BCOR,
CLASRP, ZNF226, RPUSD1, HRAS, TACO1, POLR2L, TUBGCP4, HOXA11, SUV39H1, HDAC3, ATAD3A, RPL15, UBBP4, MYPOP, KCNJ11, ZGLP1, TIGD5, SRM, RABEP1, ZNF74, GPX4, B3GNT1, ZC3H10, TPGS1, TBC1D3B,
TMEM222, SLC33A2, ZNF432, CHRNA5, CCDC43, EPHA3, KRI1, ATP13A2, PDE1A, IPO7, NAPSA, NPFF, ESD, SDHB, MEN1, MRPL22, UQCC5, HOXB6, LHB, PRPSAP1, SFXN4, SLIT2, SMPD2, EXOSC4, WDR48,
PTRH2, DRC3, POLR3E, AOC3, RHBDL1, RYR2, EZH1, RACK1, ZSCAN18, SIGMAR1, YBX3, UBB, OTUD3, KCTD14, FOXD4, SDHC, ZNF266, TTC23, FLT4, FXN, CDRT15, MRPL27, PRR14, ZNF678, MRPL53,
GP1BB, FBXO46, EIF3G, AP2S1, SLC25A6, CDC45, TOMM20, ZNF696, COMTD1, ELAVL1, RPL14, JUN, PHF5A, TRIM65, SKIC8, DRG1, MRNIP, RADX, SIMC1, ZNF121, NENF, CAMK1, METTL2A, TUBGCP2, HOXB9,
HOXA13, GADD45GIP1, ETFB, DYRK4, POM121, PSMD3, MTG1, EDARADD, NR2F6, ALDH8A1, CILP2, SLC16A10, POLG, MASP2, ZNF460, PCSK6, ICMT, PAGR1, HEY2, DCXR, RPS19, ATP5IF1, UPK3BL1, IRS2, ATF7IP2,
VCF2, RNF185, MLX, DOP1A, METTL25, EIF4ENIF1, ORC2, RPS2, GTF3C2, ATP2A1, FAIM, PNPLA2, C1QTNF9B, B9D1, LRRC14, ANKS6, BOLA3, MRPL45, GNAL, PRDX3, GP6, ALG5, DDX51, RAB11B, TRIP13,
ERBB4, SNUPN, PRPH2, SLC18B1, TMUB2, TOMM40, FAM106A, NDUFB7, R3HCC1, TYMSOS, COL21A1, SLC25A11, ADAMTS8, SIN3B, NACA, TAOK2, RPL7L1, PRPS2, FUZ, NCKIPSD, COG2, RHBDD3, PARP1, TCEANC, MAPK8IP2,
HOXC9, TMLHE, ZNF177, ATP6V0C, MRPL37, EIF3F, PIM3, PEX11A, RNF126, SLC2A13, FAM120C, AP2A2, SLC25A1, ZNF613, DCUN1D2, ZNF317, TOMM22, CEACAM19, STRA13, GOLGA6L19, IBA57, RPL10, METAP1D, DIPK1B, TREX2,
FBXL15, ANKFY1, KIAA0753, SAT2, C17orf58, SKAP2, ADSL, CHCHD7, SLC2A12, CHTOP, ZNF76, APOO, NATD1, TMEM201, NDUFB11, SLC10A5, ZDHHC8, RPL26L1, SAMD4B, ZNF816, HOXC6, MOB2, TSPAN7, ZNF525, ID4,
BYSL, KANK3, ZHX1-C8orf76, TIMM44, DVL2, AAAS, EIF3D, DHX37, ZNF398, ZSWIM9, ARFIP2, NCR3LG1, ST13, MAP6D1, CENPV, KCNQ4, MON1A, RDH10, WDR45, PMF1, RPP25L, PAX6, NDRG1, ZNF577, RANBP3L,
TCOF1, PRDM16, ZNF280B, TIMM23, HOXA10, HSBP1, RPL8, SEMA3E, SIVA1, KCNV2, RPL19, SHANK3, C19orf12, COPE, ATP5F1D, MTMR7, UBL7, ZACN, ZNF283, AQP6, GALNT16, POLR3K, MGARP, KLC4, RNASEK-C17orf49,
SH3GL2, HAGH, ZC3H12B, CLDN5, HPRT1, TAF5L, RXRB, DFFB, NOC2L, LSM11, AMH, RFNG, MTARC2, FHL1, UBL5, REX1BD, HOXA1, USP45, FNBP4, HUS1B, INPP5E, ZIC2, UQCRQ, LLGL1, PRC1,
SMAD9, ZNF286B, FZD9, MEIOC, ING3, ZNF845, RPS16, KIAA2013, GDF1, H3C14, ANKRD9, PNCK, RAB35, INAFM1, NCAPH2, HOXA4, MXD4, KHSRP, NPC1L1, MIEF1, ACTA1, TIMM17B, CDC23, MPV17L2, ERCC6-PGBD3,
GTF2H5, HOXC4, NPIPB7, KLHL17, EBPL, CDIPT, RPL23, MDC1, MRPL34, NEIL1, SLIT1, NFYC, SIM2, MCM5, TTC19, MEA1, SGPP2, FBRSL1, CENPW, FBXL14, PFN1, HOXB4, CCDC3, CENPT, DSC3,
UBE2NL, LRRC41, ZNF620, MICOS13, BCAT2, ACACA, RBM23, ASCC2, ZNF615, ASPRV1, PXYLP1, GDPGP1, CASP7, BSG, LIN9, H3C15, DGKH, NUDT10, PLA2G6, HASPIN, CRKL, PAN2, PDHX, RFC5, C1orf53,
MIEF2, ZNF500, ZNF33A, OAZ3, HOXB3, EPS15L1, VAMP2, CA5B, KCNC1, CLUL1, SAAL1, HNRNPM, MTFP1, DVL1, ANOS1, CLPTM1, EPB41L3, MAP3K3, MIB2, BRAT1, SGSM2, SCIN, SEC31B, CAPN15, HOXD13,
WIPF3, CHCHD6, STARD3, TNFRSF13C, HACL1, NAA25, LRP2, RPSA, ERFE, TRIM41, TELO2, CHID1, GATA4, RAI2, TBCE, ZNF548, METTL26, RBM20, C5orf34, CMTM8, COX11, CORT, DDX11, MCOLN2, UBALD1,
ZNF841, AXIN1, SMARCD2, TPI1, ILF3, HSF2, TSPAN12, RBFOX3, NAP1L4, DOCK3, PUS1, TMEM106C, ECHS1, ZNF385B, ABCB1, PHKA1, CAMK2B, SDR39U1, LILRA6, SRSF2, ABCB7, MAP1S, QPCT, PIGF, FABP5,
OTUD7A, NEFM, COL11A2, CSDC2, NPTX1, KIF7, CHCHD1, PUM1, TCF25, IP6K1, GLO1, CA8, C2orf76, PTCH2, SPRYD4, CALHM2, RNH1, RAB9A, ANKS1A, DEDD2, WARS2, ADGRL3, CSRP2, HAUS5, RPS29,
GLB1L3, SIX5, ZFPM2, COQ7, CYB5R3, COMMD6, MRPS2, LCMT1, RTL6, COCH, GPALPP1, TBX1, RAPGEF4, RRP36, CCT4, YTHDC2, POLR2H, NDUFB6, RAVER1, WDR46, ZNF552, WDR83, PGP, NUDC, IMPG1,
ANKS3, SCRN3, ZNF385C, MRPS14, IBA57-DT, MCRIP1, MRTO4, NDUFB1, HOXD4, LRRTM2, PWP2, ZNF234, LSM2, ELP4, ARC, ACVRL1, PANK4, FAM216A, GNRH1, C1QL4, FAM53C, KPTN, NDUFA1, SUCLG1, DNAJC24,
FOXRED2, ST7L, SC5D, GTF3C1, RAMAC, ASPDH, TSEN54, DHRSX, TUBA3D, PDPN, DNAH6, DEGS1, HIRA, BTF3, STEEP1, AMY2A, GPM6A, RIMS4, GPR63, ZIC5, LINGO1, RDH12, SMARCB1, SF3B5, MMP23B,
CTR9, ZFP41, HOXA9, WDR45B, KCTD12, FANCL, RPUSD3, TSNAX, ELMOD3, TMEM74, C1QTNF12, PRP4K, SMG5, AKAP1, KLK14, SLC25A27, ATP5MC2, PA2G4, NRXN3, FAM8A1, COG6, HEATR6, DUSP14, GALR2, FAM27E3,
MED25, MCOLN3, DDX54, MRPL2, RUNDC3B, HOMER2, HOXB8, NUDT16L1, LSM12, RPS10, NRARP, DNAH14, RAB5C, PAPLN, MRPS26, PLAG1, CERS1, CIB2, ANKRD13B, CEBPZOS, NTHL1, NDUFA2, HIGD2A, PIDD1, SNRNP40,
PPOX, RPL34, RPS23, PFAS, MRPL17, HIC2, UBE2O, SNRPA, IFRD2, PSMG3, DACH1, NPM3, TMEM11, ZBTB20, MSTN, TMEM102, COX7C, HSD17B1, ZFP2, NRTN, NPM1, LAPTM4B, IL12A, ZNF571, USP18,
C5orf15, KMT5A, B3GALT6, TLL2, TNPO2, PCDH17, ANO7, IFFO1, MRPS24, TBKBP1, PCNT, CLDN15, HOXB5, SIX1, SNX22, MINK1, ATP5MJ, SRSF12, COX6A1P2, SHPK, NR2C1, NSMCE4A, FAM27E2, NDUFAB1, ELOVL4,
CISD1, NCDN, TEKT2, SLC35F1, BRMS1L, FKBP4, TRMT13, TNNI3, SLC25A14, EGFL8, AGAP6, ADCY10, HOXA3, FAAP100, CRBN, PCMT1, ZNF391, CTXN1, LMBR1L, PITPNB, MRPL41, COX10, URB2, ACTN2, UBE2E1,
HARS1, UROD, ATOH7, PLAC8L1, SOX2, MRPL40, B4GALNT3, ARL16, SMOC1, MCOLN1, DLL3, ROMO1, PDCD2, CABP7, EID2B, EIF3B, TSPYL2, EPHA7, P2RX2, RPS14, HAL, TASOR2, ZNF711, GLT8D2, RNF5,
INTS11, ATAT1, SRP9, SUGP2, ZNF546, NELL2, GCFC2, WWOX, KLF8, SNORC, NAT9, GLRX3, NDEL1, ITGA8, C7orf25, ZNF714, PDZD9, MYG1, B4GALT2, CYP39A1, KIF18B, FITM1, RRP7A, KLHL26, SLC2A4,
HDDC2, ZNF449, UBE2Q2P16, HEATR1, PRRT1, FASN, CDC14A, FAM131C, POM121C, GUCY1A1, MARK4, TIMCC, CDO1, VWA8, WDTC1, SIRT4, DDX39B, GPM6B, DLX1, SERF1B, PPP2R2D, GTSE1, GJD3, CYP4X1, CHUK,
CZIB, NRDE2, RBM3, MAPK12

Low expression (581):
TM4SF1, SP140, SNURF, GSTM4, TRIM22, GBP2, CD74, APOL6, SERPINA1, MYO1G, MRPL30, CRIP1, CSNK1A1L, VIPAS39, PCK2, MTRNR2L8, ZNF672, MOB3C, SP3, HSPE1-MOB4, MLH3, C5, TBL1XR1, ZNF785, NCK1,
RAB6C, RAB6A, DNAJC13, CDK9, CEP63, SLAIN2, ARRDC3, SLC25A40, FH, SOS2, CIRBP, RMI1, GTF2A1, KRTCAP3, APOL3, DGKG, PPIAL4C, OAS1, KRT7, ETV3L, TACSTD2, DNAJC15, ADGRG1, PPIAL4A, CD160,
MYEOV, MACC1, ABCC3, APOL1, PCBD2, MARK3, GSK3B, NIT2, COPG1, DLGAP4, AFG2A, DDX6, NQO1, NFYB, CEP250, INTS6, TPM3, BCL2L1, SLC9A8, MBD4, SLC50A1, ADNP, AKT1, UGDH, TM9SF1,
SETX, EXOC5, SNX27, ATOSB, FAM110A, N4BP1, PPIAL4G, RBM18, TNFRSF14, SPICE1, PSMB8, SP140L, ACAP2, TIGD2, CFL1, SATL1, TRIM29, DENND2D, POF1B, OAS2, OLFML3, IFI44, OPLAH, CCDC154, TRIM4,
P2RY6, NIBAN3, NT5C1B, SERPINA3, PLAAT4, GNG3, SLC25A52, ZNF558, PSMD5, PYCARD, PTBP3, PLEKHA2, USP4, LSM14B, CIITA, EIF4E, CCDC90B, PPP2R5E, SENP7, DECR1, GTF2E1, GNE, DHX35, C6orf62, LRRIQ3,
SHFL, HSPA8, RGS3, DCUN1D1, AHCTF1, FAM111A, NCOA5, SCFD1, ZDHHC5, UBE2L6, OGDH, ABCD1, C1GALT1, STYX, TBCK, CPSF2, SELENOT, DNAJC25-GNG10, MTMR10, KNL1, CD38, TAS2R4, RBP5, TNFSF13B, ADAM32,
POTEG, P2RX6, DCST2, LAPTM5, SLC15A3, CASP1, CTSF, POTEM, ACTL10, ACKR3, KIRREL3, RSAD2, ALOX5AP, MALL, KMO, CD163L1, S100P, RAB4B-EGLN2, PPP1CB, SH3BP5L, ATXN3, SAP25, TFB2M, ZNF217, ZBTB25,
BRD4, ABHD14A-ACY1, PIK3CA, ZNF627, VASP, PGBD2, ARPC4, LDLR, EIF1AD, PCNX4, ZNF148, ROCK1, S100A6, GID8, SNX14, NDUFA7, GOLGA5, QDPR, PARP10, ARFGEF2, MIMS1, MAPRE1, PSME2, CSKMT, PAK2,
TNRC18, ADAM10, ZNF670, POMK, ZNF124, PPP6R3, SPCS3, GPR3, RGL3, HYDIN, FYB1, TNFRSF1B, ANGPTL4, GNRHR, PFN4, CHADL, RP1L1, C9orf153, SAMD9L, GPR61, MZB1, ABCC9, LAD1, POTEI, HGD,
RIPOR3, NCF2, SULT1B1, JPH4, NAP1L5, ADIRF, NAPG, PABPC3, SHC1, MARCHF7, COX20, AP5M1, REST, ZNF700, COP1, SYNC, ARHGDIB, CNN2, LSP1, PCIF1, TMEM248, SEL1L, IL16, RIOK3, CEMIP,
CYREN, RAB22A, EIF2S1, C9orf78, COXFA4L2, CNST, PPP4R3B, UVSSA, DPP7, RAPGEF1, SNX32, ZFP36, FBXO41, ENG, CSTF1, TXNL1, AQR, TMEM42, CDK5RAP2, TRIP11, TAX1BP1, HSPA5, HNRNPUL2, LUC7L2, COXFA4,
VPS13C, TM9SF4, LASP1, KIF15, ZNFX1, MANF, NARS1, ATL3, VPS37A, NEMP2, ZNF22, SREBF1, RCOR3, SPG11, RMP64, PICALM, PCF11, PSCA, LCN2, CACNA1A, CRYAB, PKP1, ADTRP, IL7R, SHISA9,
ELOVL3, HCST, MLPH, PID1, CACNA2D4, TRIM71, PTTG2, CARD16, TLR4, DNAH12, RAB42, ST8SIA4, BANK1, PCDHB11, PDE6G, POTEJ, CD40, OASL, MYL12A, MICOS10-NBL1, ABCA1, MAPK6, EHBP1L1, CMTR2, CHURC1,
XRRA1, RAB14, GTF2IRD2B, DNAJC16, PYCR1, RALGAPB, ZBTB1, ASL, LPIN2, TMEM87B, UBA5, SEPTIN7, GPATCH2L, HYOU1, DYRK1A, TRAPPC8, CDC42SE2, GBE1, ZNF280D, TLE5, MAK16, RPRD1B, ITGB7, GALNT1, VAPA,
DNAJC3, SERINC4, RIMOC1, CTDSP2, FBXW2, ANKRD13D, CDV3, RHOBTB2, SPCS2, KBTBD2, CDC73, CHMP4A, MIDEAS, DRC8, SFT2D2, GRIN3A, TAF13, RFX2, TRIM56, PHF20, KIF27, SH3TC1, DHDDS, WDR1, TMOD3,
ZMIZ1, KRT81, PTPRR, HGFAC, MAGEA6, ZC3HAV1L, ARMCX1, CD53, ADH6, MPZ, DNAAF11, MAGEA3, CEACAM6, DTX1, GRPR, IFI44L, CD96, GCNT3, KRT16, H2BC9, GBP4, RARRES1, CYP4F11, GNA15, EVI2B,
FAM47E, GIMAP2, CDC50B, SH2D6, PPIAL4D, ANGPTL2, CD52, SLC3A1, ANXA8L1, STAP2, PLK3, AVEN, TPD52L2, SP100, DNAJC25, UGGT1, INKA1, LRRC70, VILL, SETD3, RALY, PPP4R2, ACRV1, TUT7, MAPKAP1,
MDH1B, TBC1D20, MAFF, MCL1, SF1, MKKS, ATM, RCOR1, GALK2, ACTR3, TRAF1, LRRCC1, KRABD5, ARL6IP1, MMRN2, SEC24D, ELAC1, KIAA0232, RABL3, ICAM1, LYZ, TMEM106A, LINC01465, DBNL, MYD88,
SLC16A3, RAD23B, UGP2, NEMF, CHP1, ITCH, MOB3A, CCS, GOLGA8F, TTC9B, VSIG2, TMEM178A, ARHGAP9, EREG, GOLGA8G, ZNF812P, WNT10A, SERPINB5, TP63, LINC01590, SLAMF7, SERPINA5, HENMT1, CDHR5, CYTH4,
ERICH6B, CYP4F3, H4C1, LYL1, HLA-DRA, H1-3, JPH2, TAS2R19, C9orf152, ANXA8, ELN, B3GALNT1, STK32B, DDO, MYO7B, KDM5D, HJURP, APBB1IP, SLC38A2, ANPEP, TAPBPL, CEP57, TAPBP, KCNN4, EDEM1,
TMSB4X, ACOX3, BAG5, RHEBL1, USP15, PAX8, BDH1, CD47, TXNIP, TMX1, SRSF6, GPX2, ALG9, APEH, CLDND1, ATXN7, CSNK1A1, PPP4R3A, GORAB, SLC71A2, PSMG2, SPSB2, AP4M1, WDHD1, PPP6C,
ETV6, ZNF496, TTPAL, CLCF1, FRMD8, IFIT2, AMPD3, MUM1, C14orf93, ERAP1, TTI1, FSIP2, PPP1R18, CENPC, ACTB, ARPC5, TMEM167A, ENTPD5, JCHAIN, CES1, TPRG1, RNASE1, IL1RN, IL7, IL12RB2,
SERPINB2, AKR1B10, CYP19A1, MAGEA2B, KRT14, TNF, C1ORF134, ZNF311, IL1B, ISLR, CFHR1, HIGD1B, SNHG28, ALB, PSD2, GSTT1, TMEM156, SLC35G5, MTRNR2L1, ABCA4, MAGEA2, SH3TC2, PHYHIP, TSPYL5, IRAG2,
GYPC, USP9Y, SS18, PPM1M, ERBIN, SLC3A2
